histone serotonyltransferase activity
Mus musculus, Gene Ontology annotations

Catalysis of the reaction: L-glutaminyl-[histone] + serotonin = 5-serotonyl-L-glutamyl-[histone] + NH4+.

Identifier: GO:0120295
Parent terms: is a peptide serotonyltransferase activity; is a histone modifying activity
Aspect: molecular function
Evidence codes: IEA electronic annotation; ISO sequence orthology; ISS sequence or structural similarity

Genes annotated directly (1):
- Tgm2 (transglutaminase 2, C polypeptide): enables, ISS; IEA; ISO
